Gene set: Amnesia
Species: Homo sapiens
Database: Harmonizome dataset DisGeNET Gene-Disease Associations
Link: https://www.disgenet.org/browser/0/1/0/C0750907
Set type: disease
Association: gene-disease associations curated from genetic association studies
Measurement: genetic association by data aggregation from genome-wide association and other genetic association studies

Genes (179):
WWC1, HLA-DRB1, TRH, BTG3, IGF1, WWOX, ELOVL6, CALB1, PDE4A, NLRP3, CREB1, SMARCB1, MAPK8, GADL1, MEN1, HLA-DQB1, NMU, DPYSL5, GABRA5, NFE2L2, P2RY11, APOE, PVALB, ABAT, SLC52A2,
DRD3, IGF1R, FOLH1, CTSH, ACHE, IL6, HSP90AA1, IL1A, NRXN2, CRYGD, F2R, PSEN1, NQO2, TNF, SULT1A3, PSEN2, MAPT, RBBP4, MBP, PARP1, ZNF365, NTF3, ERBB2, LILRB2, FANCE,
FGF14, ADAM22, GRIA2, POFUT3, HSD11B1, NEU3, PNOC, PREP, MAPK1, TFF1, PDYN, EPHB2, KCNMA1, CTNNB1, FSD1L, HRH3, ITGAM, GRP, IRS1, CSF2, ACKR3, CRK, SST, TRPV1, FSD1,
EGFR, NTN1, NR1I2, HSF1, CX3CR1, GRAP2, HTR7, GRM3, PRKAB1, DLG4, CNR1, PTPN1, JAG1, POMC, GADD45G, PDGFB, TNFRSF13B, NGF, AHSA1, AVP, CSF1R, CDK5, SOD1, SIGMAR1, GATA3,
NLGN1, CASP1, KL, NTRK2, BGLAP, CSN2, STAT3, MAPK14, MTHFR, SLBP, GRIN2B, IL7, HCRT, GRN, HMGB1, BCHE, GABPA, GNAI3, BACE1, IL2, TREM2, CRTC1, GRM2, CASP2, GAD2,
GSK3B, MTOR, PTS, PTGER1, CTSB, ALDH2, MOG, TARDBP, SULT1A4, ADM, SIN3A, S100A9, POLDIP2, ATF7IP, CD38, AZIN2, LAMC2, AIMP2, BDNF, LEP, CHRM1, ITGB2, PRKAA1, SIRT1, ACTB,
SUCLA2, AGER, CETP, APP, TUSC2, LGI1, ANP32A, CPAP, TAC1, SNCA, GNAI1, CHD3, PTPN5, FMR1, GAD1, RNF19A, FASTKD2, GJA1, SUFU, CD244, ALAD, CASP3, PRKAA2, PRTN3, FUS,
TNFSF4, LNPEP, RAC1, NF2
